microRNA set: negative regulation of platelet-derived growth factor receptor-beta signaling pathway (GO:2000587)
Species: Homo sapiens
Database: miEAA, GO Annotations indirect mature

microRNAs (46):
- hsa-miR-5691
- hsa-miR-205-5p
- hsa-miR-6740-3p
- hsa-miR-1202
- hsa-miR-494-3p
- hsa-miR-3652
- hsa-miR-9-5p
- hsa-miR-3156-3p
- hsa-miR-375-3p
- hsa-miR-3672
- hsa-miR-6864-3p
- hsa-miR-124-3p
- hsa-miR-143-5p
- hsa-miR-3972
- hsa-miR-4755-3p
- hsa-miR-4666a-5p
- hsa-miR-8055
- hsa-miR-367-5p
- hsa-miR-1267
- hsa-miR-4301
- hsa-miR-6501-5p
- hsa-miR-6805-3p
- hsa-miR-338-5p
- hsa-miR-545-3p
- hsa-miR-4430
- hsa-miR-5006-5p
- hsa-miR-129-5p
- hsa-miR-524-5p
- hsa-miR-194-5p
- hsa-miR-520d-5p
- hsa-miR-504-3p
- hsa-miR-3135b
- hsa-miR-1264
- hsa-miR-335-5p
- hsa-miR-599
- hsa-miR-4423-5p
- hsa-miR-431-5p
- hsa-miR-744-3p
- hsa-miR-5698
- hsa-miR-122-5p
- hsa-miR-3194-3p
- hsa-miR-200b-3p
- hsa-miR-1-3p
- hsa-miR-607
- hsa-miR-576-5p
- hsa-miR-210-3p
